# hsa-miR-3670

Organism: Homo sapiens
Source: Harmonizome dataset TargetScan Predicted Conserved microRNA Targets
Set type: microRNA
Association: target gene-microRNA associations predicted using conserved miRNA seed sequences
Measurement: association by computational motif search

Genes (215):
SLC4A3, SHFL, FIGNL1, USH1C, FAM168B, IRF2, DTD2, GLCCI1, OCIAD1, ENC1, ANGPTL6, ACSL3, SEC22B, IQGAP3, PRR5L, CD28, CDH2, EZR, ZNF652, TNFSF9, PCSK1, MKRN2, ATP8A1, BET1L, SUPT6H,
TBX19, CBX4, DNAJB2, ZNF280D, ITGAL, GRIA4, AHCY, FKTN, COL19A1, SYNPO, RETREG3, PDCD1LG2, PPT1, CDC23, PRR15L, TRMT112, KANK1, KIAA0930, PODXL, TRABD, RPGRIP1L, NINJ2, NID1, NUDT10, MAT2B,
CACNA2D4, PAFAH1B1, ZFHX4, SLC44A5, QRSL1, FOXI2, ALDH1A2, UBN1, NRAS, GBA1, TXLNA, DCTN5, KHDRBS1, EPHA7, SNIP1, TFDP2, CASR, A1CF, PDZD2, ADCY3, ILDR2, RBM39, MAP2, MAP2K4, TSLIG3A,
TRIB1, CNTNAP3, SIN3A, KDM2B, IFFO2, TAB3, DNM3, STEAP3, PPP4R3A, NEFL, TRANK1, RNF123, FZD4, MPL, EYA3, MAPK8IP1, ZNF275, RNF41, DRC4, C16orf82, VDR, GDA, PCNX1, TMEM87B, DCUN1D5,
RAB5B, MBD2, ZFAND3, NPNT, SSPN, IGFBP3, NDRG1, MFN1, LBH, FZD1, TMEM132E-DT, ATPAF1, GRIPAP1, VSIG8, SSH1, DNAAF9, CKS2, CDC42SE1, CREB1, AP2B1, LYPD3, RFLNB, EPHA10, EPG5, ANTXR1,
PLPPR5, TERF2IP, LOXL4, CCM2L, CALB2, MFAP3L, VAMP5, ANGEL1, RUNDC3A, TENT5C, N4BP1, SMYD1, NOS1, SYNM, RBP3, SIGLEC1, CPEB3, OTUB1, SDC3, STRN3, STAT3, RAB3GAP2, PPFIBP2, HECTD3, CRKL,
ADAM11, ANKLE1, SEZ6L, AMER3, NGFR, ADRA2B, ZFHX2, POU2F2, FOXK2, OPRL1, TRAK2, EPDR1, PGM2L1, DLG2, NFX1, SEMA4G, E2F3, NUCKS1, LRTOMT, HNF1A, ZNF710, KLHL6, SSR1, RAB15, TRIM66,
RAB3B, RASL10B, BSPRY, KCNA1, PTPRT, KCNK15, CALU, ZNRF3, CENPO, E2F6, FAM169A, POU2F1, ELAVL2, OTULIN, CSNK1G1, FBXL20, WIZ, VGLL3, RNF8, XPO4, PHLDA1, SHROOM4, C11orf87, CCDC6, ANKRD13B,
TARDBP, IGSF9B, CLMN, RUNX1T1, CPM, LUZP1, ITPKB, CNTN2, ARMH3, DAB2IP, VSIR, IGF2BP1, SMPD3, MDGA1, NACC2

Link: http://www.targetscan.org/cgi-bin/targetscan/vert_70/targetscan.cgi?mirg=hsa-miR-3670
